Organism: Pseudomonas aeruginosa PAO1
Source: Gene Ontology annotations
Aspect: molecular function
Evidence codes: IEA electronic annotation

Genes annotated directly (2):
- exoS (exoenzyme S): enables, IEA
- exoT (exoenzyme T): enables, IEA

GO term: GTPase activator activity
Binds to and increases the activity of a GTPase, an enzyme that catalyzes the hydrolysis of GTP.
Identifier: GO:0005096
Synonyms: GAP activity
Parent terms: is a enzyme activator activity; is a GTPase regulator activity
